Organism: Xenopus tropicalis
Source: Gene Ontology annotations
Aspect: cellular component
Evidence codes: IBA biological aspect of ancestor; IEA electronic annotation

Genes annotated directly (1):
- htatsf1 (HIV-1 Tat specific factor 1): part of, IEA; IBA

Genes annotated directly: part of, IBA (7):
mfap1 rnf113a ccdc12 cwc25 sf3b2 yju2b bud13

Further genes annotated to more specific terms (31):
bcas2, casc3, cwc15, eftud2, eif4a3, luc7l, luc7l2, luc7l3, prpf18, prpf19, prpf31, prpf38a, prpf39, prpf39.2, prpf40a, prpf40b, rbm8a, sf3a1, sf3a2, sf3b1, smu1, snrnp70, snrpb, snrpc, snrpd1,
snrpg, syf2, tfip11, u2af2, xab2, yju2

GO term: U2-type spliceosomal complex
Any spliceosomal complex that forms during the splicing of a messenger RNA primary transcript to excise an intron that has canonical consensus sequences near the 5' and 3' ends.
Identifier: GO:0005684
Synonyms: major (U2-type) spliceosomal complex; major spliceosomal complex
Parent terms: is a spliceosomal complex
Child terms with annotated genes: commitment complex (5); U2-type prespliceosome (15); U2-type precatalytic spliceosome (3); U2-type catalytic step 1 spliceosome (5); U2-type catalytic step 2 spliceosome (5); U2-type post-mRNA release spliceosomal complex (1); U2-type post-spliceosomal complex (1)
